# Golgi to plasma membrane protein transport

Organism: Canis lupus familiaris
Source: Gene Ontology annotations
Aspect: biological process
Evidence codes: IBA biological aspect of ancestor; IEA electronic annotation; IMP mutant phenotype

The directed movement of proteins from the Golgi to the plasma membrane in transport vesicles that move from the trans-Golgi network to the plasma membrane. Golgi to plasma membrane transport precedes exocytosis.

Genes annotated directly (2):
- PREPL (prolyl endopeptidase like): involved in, IBA
- RAB10 (RAB10, member RAS oncogene family): involved in, IMP PMID:17132146

Genes annotated directly: involved in, IEA (12):
SYS1, ANK3, RAB26, SRPRB, GGA3, GGA1, OPTN, GGA2, RAB31, A0A8I3MNU4, BLZF1, RAB11FIP3

Genes annotated directly: involved in, IBA; IEA (7):
- ARFRP1 (ADP ribosylation factor related protein 1)
- GOLGA7 (golgin A7)
- GOLPH3 (golgi phosphoprotein 3)
- GOLPH3L (golgi phosphoprotein 3 like)
- NSF (N-ethylmaleimide sensitive factor, vesicle fusing ATPase)
- PHAF1 (phagosome assembly factor 1)
- VAMP5 (vesicle associated membrane protein 5)

Identifier: GO:0043001
Parent terms: is a Golgi to plasma membrane transport; is a protein transport; is a establishment of protein localization to plasma membrane; is a protein localization to plasma membrane
